Organism: Homo sapiens
Source: miEAA, GO Annotations indirect mature

microRNAs (3):
hsa-miR-374b-5p, hsa-miR-375-3p, hsa-miR-98-5p

microRNA set: positive regulation of cardiac neural crest cell migration involved in outflow tract morphogenesis (GO:1905312)
